Organism: Homo sapiens
Source: Harmonizome dataset Pathway Commons Protein-Protein Interactions
Set type: interacting protein
Association: protein-protein associations from low-throughput or high-throughput protein-protein interaction data
Measurement: association by data aggregation

Genes (19):
- ARCN1 (archain 1 coat protein complex I subunit delta)
- CLIC6 (CLIC family member 6)
- COPB1 (coat protein complex I subunit beta 1)
- COPG1 (coat protein complex I subunit gamma 1)
- EEF1B2 (eukaryotic translation elongation factor 1 beta 2)
- EEF1G (eukaryotic translation elongation factor 1 gamma)
- EPB41 (erythrocyte membrane protein band 4.1)
- EPB41L1 (erythrocyte membrane protein band 4.1 like 1)
- EPB41L2 (erythrocyte membrane protein band 4.1 like 2)
- FLNA (filamin A)
- GIPC1 (GIPC PDZ domain containing family member 1)
- GNAI1 (G protein subunit alpha i1)
- GRB2 (growth factor receptor bound protein 2)
- MPDZ (multiple PDZ domain crumbs cell polarity complex component)
- NCK1 (NCK adaptor protein 1)
- NCS1 (neuronal calcium sensor 1)
- RDX (radixin)
- SLC9A3 (solute carrier family 9 member A3)
- USP48 (ubiquitin specific peptidase 48)

Set: DRD3
dopamine receptor D3. This gene encodes the D3 subtype of the five (D1-D5) dopamine receptors. The activity of the D3 subtype receptor is mediated by G proteins which inhibit adenylyl cyclase. This receptor is localized to the limbic areas of the brain, which are associated with cognitive, emotional, and endocrine functions. Genetic variation in this gene may be associated with susceptibility to hereditary essential tremor 1. Alternative splicing of this gene results in transcript variants encoding different isoforms, although some variants may be subject to nonsense-mediated decay (NMD). [provided by RefSeq, Jul 2008] (NCBI Entrez Gene Database, 1814)
Link: http://www.ncbi.nlm.nih.gov/gene/1814
